asymmetric protein localization (GO:0008105)
Caenorhabditis elegans, WormEnrichr library Coexpression Predicted GO Biological Process 2018

Set type: genes predicted for the term from their co-expression with genes already linked to it

Genes (200):
cbp-1 ttc-7 ten-1 unc-71 lem-2 cdk-2 zfp-1 sfa-1 tim-1 sax-2 aka-1 lin-36 rict-1 sur-2 gla-3 tlk-1 Y57A10A.31 cyh-1 let-765 sel-5 cam-1 uba-2 let-526 tbc-9 tol-1
nmy-2 pup-2 mrck-1 F55F10.1 csk-1 fzr-1 smc-4 coh-1 daf-2 mdt-17 arid-1 par-3 cpg-1 let-502 depd-5 mep-1 atm-1 set-9 hpo-11 efa-6 ced-3 taf-6.2 efn-4 lex-1 sumv-2
mel-11 npp-9 npp-21 npp-14 npp-7 sin-3 hcp-6 klp-19 noca-1 vps-50 cyk-4 sftb-1 ced-5 vps-15 sma-1 clk-2 scc-2 clr-1 rrf-3 icp-1 ints-1 par-4 snf-6 let-711 nhl-2
phkb-1 smk-1 emb-5 spat-3 lpd-3 gck-4 ssl-1 pole-1 F26F2.7 cdc-25.2 wee-1.3 sqv-5 fcho-1 ntl-9 dpy-28 sel-8 gld-4 dog-1 hrde-1 lin-13 cdc-48.1 sup-17 cmtr-1 mtm-3 apc-17
phf-10 dhc-1 dna-2 R06F6.8 lin-38 pigw-1 pcf-11 unc-34 tam-1 mcd-1 trr-1 cul-3 gex-2 unc-40 fcd-2 npp-8 taf-2 mes-4 mrp-7 jmjd-2 sax-7 scc-3 dhhc-8 gex-3 lat-1
cand-1 sqv-6 snrp-200 prp-8 xpo-1 hcp-1 bet-1 src-1 plx-1 apr-1 gap-3 ccr-4 vab-1 hmp-1 vps-11 glo-2 npp-3 M04F3.5 ani-1 nos-3 set-26 glp-1 wnk-1 xpd-1 ama-1
eel-1 rsa-2 hmp-2 srgp-1 cogc-1 pad-1 him-1 npp-6 tbc-20 tftc-1 isw-1 mbk-2 pbrm-1 pop-1 atg-9 sep-1 spr-5 math-33 psme-4 swsn-1 vbh-1 cnt-2 rin-1 pold-1 mrp-4
egl-27 zyg-9 ubr-5 hecd-1 set-16 xpc-1 rga-4 kin-4 K12D12.5 top-2 pqe-1 npp-10 gcn-2 cdh-4 hmr-1 mel-28 wve-1 mys-2 afd-1 let-418 let-363 rcor-1 scc-1 sinh-1 sam-10
